# GO0016044 cellular membrane organization

Organism: Mus musculus
Source: miEAA, miRWalk GO mature

microRNAs (11):
- mmu-miR-9-5p
- mmu-miR-758-3p
- mmu-miR-17-5p
- mmu-miR-7b-5p
- mmu-miR-362-5p
- mmu-miR-34c-5p
- mmu-miR-34b-5p
- mmu-miR-30e-5p
- mmu-miR-149-5p
- mmu-miR-301b-3p
- mmu-miR-19b-3p
